Organism: Homo sapiens
Source: Harmonizome dataset Pathway Commons Protein-Protein Interactions
Set type: interacting protein
Association: protein-protein associations from low-throughput or high-throughput protein-protein interaction data
Measurement: association by data aggregation

Genes (9):
- CDH1 (cadherin 1)
- CDH15 (cadherin 15)
- CDH2 (cadherin 2)
- CDON (cell adhesion associated, oncogene regulated)
- CTNNB1 (catenin beta 1)
- LRIF1 (ligand dependent nuclear receptor interacting factor 1)
- MAP2K6 (mitogen-activated protein kinase kinase 6)
- RIF1 (replication timing regulatory factor 1)
- TULP3 (TUB like protein 3)

Gene list: BOC
BOC cell adhesion associated, oncogene regulated. The protein encoded by this gene is a member of the immunoglobulin/fibronectin type III repeat family. It is a component of a cell-surface receptor complex that mediates cell-cell interactions between muscle precursor cells, and promotes myogenic differentiation. Alternative splicing results in multiple transcript variants encoding different isoforms. [provided by RefSeq, Sep 2014] (NCBI Entrez Gene Database, 91653)
Link: http://www.ncbi.nlm.nih.gov/gene/91653
